# TBX19 (T-box transcription factor 19)

Organism: Homo sapiens
Source: ChEA3 tissue library, osteoblast
Content: genes co-expressed with the factor in samples of this tissue

Co-expressed genes (300):
IL20RB, COMP, PTX3, INSL5, NR2F1, STIM1, TSC22D3, CLEC3B, CHPF, FRG1JP, CFH, NPDC1, TBC1D20, SIL1, SERPINF1, TMEM198, MXD4, GOLGA8N, SLC38A10, TG, CERCAM, CASP5, PAPLN, TMEM150A, HLX,
MAN2B2, CFL1P6, ARSA, KCNK1, HAND2, TMEM39A, KLF5, SDF4, FAM231D, FMO4, KCTD7, GARIN1A, GOLGA8M, CMTM8, IDUA, RXFP2, EFEMP2, ITM2B, SLPI, APBB2, PLPP5, ANGPT1, CH17-5A7.1, MAN2B1, GCNA,
OPN3, MAPK7, CILP2, OFD1P2Y, NDST2, DSC3, ZNF117, NPAS2, SCX, PRCD, GLT8D2, RAD51AP2, TSPAN4, FOXO1, LAMA2, SLCO6A1, SCRG1, THBS4, NFE2L1, RP4-669L17.8, RSRP1, CLEC18B, RP11-475C16.1, HOXA10, SLC16A12,
TIMP4, MAN1B1, NEBL, FMO1, GOLGA8J, MST1P2, IGFBP2, ERN1, PLD3, FAM157A, RP11-34P13.16, AKR1C2, ANGPTL7, PLXNB2, EXTL2P1, RP11-430A19.2, CCND3P1, COL11A1, HS3ST4, SCARA5, CERS6, NCBP2L, CCDC154, CYP4F27P, SPOCK2,
YIPF3, CYP4F62P, HTRA1, AC226119.4, NUCB1, MTCYBP21, RBCK1, RP11-535I24.2, FKBP5, CIDEC, CSRNP3, STMN2, SCUBE2, HERPUD1, RP11-206L10.2, RBM46, GCLC, OR10AB1P, TMEM196, NPIPA1, SSTR5, HOXA13, ZNF404, MZF1, KRTCAP3,
SPPL2B, SESN1, NRBF2, ACKR1, RP11-810P12.1, COL8A1, RHBDF1, SLC22A14, OS9, CD99, RP11-153M7.1, EDA2R, ALDH1A2, CADM3, MMP7, FMO2, ZNF862, RARRES2P2, SEMA3C, VSNL1, FRG1BP, AGAP6, PIK3R2, MME, CHRDL2,
ZNF23, CCL13, EZH1, GGCX, ACAD10, PRG4, LSMEM1, MKRN1, AKR1C8, MAPK8IP3, PHF21A, PROX2, AK2P2, CPM, MMP13, MRC2, CYP2C8, PCDHAC2, WSB1, CTBS, C8orf89, SCN8A, PCDHGA3, RP11-566F5.1, KLF2P1,
TMEM129, NCOA3, CCDC170, AHCYL1, AC006335.2, RP11-529I21.2, AKR1C3, FIBIN, KRT223P, HOXA11, MDGA2, RP11-483K5.2, FBXO10, CTXN3, TGFBR2, MKNK2, ZDHHC9, RP11-1212A22.4, GTF2IP20, PDGFD, TLR4, MT-ND6, ZNF767P, ZSCAN18, FAR2P1,
MTND5P32, ANKZF1, MT-ND3, SLC25A37, CDH20, RP11-350D17.3, RP11-309L24.4, SLC46A3, POFUT2, MRPS21P3, METTL21C, TNFRSF1A, ZFAND3, KDM4B, PHKA1, SLC7A10, DUSP22, PKD1P6, KRTAP5-9, TSHR, RP11-18M17.1, AC073063.10, NSUN5P1, TEX2, MAP2K5,
OR7E87P, CAMTA2, EGR2, AJM1, CRMP1, AP1G2, EFHB, PPP1R1C, LOXL4, MTHFSD, PKD1, TRIM66, INTS3, ZNF337, STX16, HOXD3, ATF6B, APBB3, MAOB, AC138969.4, TPM3P8, RP11-293D9.2, ADRA2A, PIGG, GPR137B,
SERPINA3, LRRC66, ZNF559-ZNF177, CCNL1, ZFP2, SLC8B1, WASF3, CTD-3107M8.2, RP11-467L19.8, LIME1, AC255093.1, PCOLCE, TNK2, TMPRSS9, RP4-800G7.2, FAM219B, RP11-356C4.6, RP3-514P16.1, GLI4, RP11-49C9.2, AC234582.1, C1orf162, RP13-104F24.1, NBR2, GLB1,
SRPX2, ANKRD20A17P, HOXD8, PKD1P1, KHDC4, C1QTNF12, PCDHA2, SPOCK1, GTPBP2, CTHRC1, IL3RA, TECTA, VPS39, CDC42EP5, FAM20A, ARHGAP26, STAG3L2, CILP, SLC6A9, MAST2, FYRD1, SAMD4B, MAST3, GAS6, MARF1
